Transcription factor: Junb (jun B proto-oncogene, AP-1 transcription factor subunit)
Organism: Mus musculus
Source: TFLink, small- and large-scale evidence (part 2 of 4)

Targets, continued:
Eefsec, Eeig1, Eeig2, Eepd1, Efcab11, Efcab14, Efcab3, Efcab5, Efcab6, Efcab7, Efcab8, Efcab9, Efemp2, Efhb, Efhc1, Efhd2, Efl1, Efna1, Efna3, Efna4, Efnb1, Efnb3, Efr3a, Efr3b, Eftud2,
Egf, Egfl7, Egfl8, Egfr, Egln2, Egln3, Egr1, Egr2, Egr3, Ehbp1, Ehbp1l1, Ehd1, Ehd3, Ehd4, Ehf, Ehmt1, Ei24, Eif1, Eif1a, Eif1ad, Eif1ad10, Eif1ax, Eif1b, Eif2ak1, Eif2ak2,
Eif2ak3, Eif2ak4, Eif2b1, Eif2b2, Eif2b3, Eif2b4, Eif2b5, Eif2d, Eif2s1, Eif2s2, Eif2s3x, Eif2s3y, Eif3a, Eif3b, Eif3c, Eif3d, Eif3e, Eif3f, Eif3g, Eif3h, Eif3j1, Eif3j2, Eif3k, Eif3l, Eif3m,
Eif4a1, Eif4a2, Eif4a3, Eif4b, Eif4e, Eif4e2, Eif4ebp1, Eif4ebp2, Eif4ebp3, Eif4enif1, Eif4g1, Eif4g2, Eif4g3, Eif4h, Eif5, Eif5a, Eif5b, Eif6, Eipr1, Elac2, Elapor1, Elapor2, Elavl1, Elavl2, Elf1,
Elf2, Elf3, Elf4, Elfn1, Elk3, Elk4, Ell, Ell2, Ell3, Elmo1, Elmo2, Elmo3, Elmod2, Elmod3, Eloa, Elob, Eloc, Elof1, Elovl1, Elovl3, Elovl5, Elovl6, Elp1, Elp2, Elp3,
Elp4, Elp5, Elp6, Emc10, Emc2, Emc3, Emc4, Emc7, Emc9, Emd, Eme1, Emg1, Emid1, Emilin1, Emilin2, Eml1, Eml2, Eml3, Eml4, Eml6, Emp1, Emp3, Emsy, Emx2, Enah,
Enc1, Endod1, Endov, Eng, Engase, Enkd1, Enkur, Eno1, Eno2, Eno3, Eno4, Enoph1, Enox2, Enpp1, Enpp3, Enpp4, Ensa, Enthd1, Entpd1, Entpd2, Entpd5, Entpd7, Entr1, Entrep3, Eny2,
Eogt, Eomes, Ep300, Ep400, Epas1, Epb41, Epb41l1, Epb41l4b, Epb41l5, Epb42, Epc1, Epg5, Epha1, Epha10, Epha2, Ephb2, Ephb3, Ephx4, Epm2aip1, Epn1, Epn2, Epn3, Epo, Eprs1, Eps15,
Eps15l1, Eps8, Eps8l2, Eps8l3, Epsti1, Eqtn, Eral1, Erbb3, Erbb4, Erbin, Erc1, Ercc1, Ercc2, Ercc3, Ercc4, Ercc5, Ercc6, Ercc6l, Ercc6l2, Ercc8, Ereg, Erg28, Ergic1, Ergic2, Ergic3,
Erh, Eri1, Eri2, Eri3, Erich1, Erich2, Erlin1, Erlin2, Ermn, Ermp1, Ern1, Ero1a, Ero1b, Erp29, Erp44, Errfi1, Esam, Esco1, Esco2, Esd, Esf1, Esm1, Esp23, Espl1, Espn,
Esr1, Esr2, Esrp2, Esrra, Ess2, Esyt1, Esyt2, Esyt3, Etaa1, Etf1, Etfa, Etfb, Etfbkmt, Etfdh, Etfrf1, Etl4, Etnk2, Ets1, Ets2, Etv1, Etv3, Etv4, Etv5, Etv6, Eva1b,
Evc, Evc2, Evi2a, Evi2b, Evi5, Evi5l, Evl, Evx1, Ewsr1, Exd1, Exd2, Exo1, Exo5, Exoc1, Exoc3, Exoc3l4, Exoc4, Exoc5, Exoc6, Exoc7, Exoc8, Exog, Exosc1, Exosc10, Exosc2,
Exosc3, Exosc4, Exosc5, Exosc7, Exosc8, Exph5, Ext1, Ext2, Extl1, Extl2, Eya1, Eya2, Eya3, Ezh1, Ezh2, Ezr, F10, F11r, F2r, F2rl2, F3, F5, F8, F8a, Faah,
Faap100, Faap20, Faap24, Fabp3, Fabp4, Fabp7, Fabp9, Fadd, Fads1, Fads2b, Faf1, Faf2, Fahd2a, Fam107a, Fam107b, Fam110a, Fam110b, Fam110d, Fam111a, Fam114a1, Fam114a2, Fam117a, Fam117b, Fam120a, Fam120b,
Fam124b, Fam131a, Fam131b, Fam133b, Fam135a, Fam135b, Fam13a, Fam13b, Fam13c, Fam149a, Fam149b, Fam151b, Fam161a, Fam161b, Fam162a, Fam167b, Fam168a, Fam168b, Fam169b, Fam170a, Fam171a2, Fam171b, Fam174a, Fam174c, Fam178b,
Fam180a, Fam185a, Fam186a, Fam187b, Fam193a, Fam193b, Fam20a, Fam20b, Fam20c, Fam216a, Fam217b, Fam219a, Fam219b, Fam220a, Fam221a, Fam222b, Fam227b, Fam229b, Fam234a, Fam240a, Fam241a, Fam32a, Fam3a, Fam3b, Fam3c,
Fam43a, Fam43b, Fam50a, Fam50b, Fam53a, Fam53b, Fam53c, Fam72a, Fam76a, Fam76b, Fam78b, Fam89a, Fam89b, Fam8a1, Fam90a1a, Fam90a1b, Fam91a1, Fam98a, Fam98b, Fan1, Fancb, Fancc, Fancd2, Fance, Fancg,
Fanci, Fancl, Fancm, Fap, Far1, Farp1, Fars2, Farsa, Farsb, Fas, Fasl, Fasn, Fastk, Fastkd1, Fastkd2, Fastkd3, Fastkd5, Fat1, Fate1, Fau, Faxc, Faxdc2, Fbf1, Fbh1, Fbl,
Fblim1, Fbll1, Fbln2, Fbp1, Fbp2, Fbrs, Fbrsl1, Fbxl12, Fbxl13, Fbxl14, Fbxl17, Fbxl18, Fbxl19, Fbxl2, Fbxl20, Fbxl3, Fbxl4, Fbxl5, Fbxl6, Fbxl8, Fbxl9, Fbxo11, Fbxo21, Fbxo22, Fbxo24,
Fbxo25, Fbxo28, Fbxo3, Fbxo30, Fbxo32, Fbxo33, Fbxo34, Fbxo36, Fbxo38, Fbxo4, Fbxo41, Fbxo42, Fbxo44, Fbxo45, Fbxo46, Fbxo47, Fbxo48, Fbxo5, Fbxo6, Fbxo7, Fbxo8, Fbxo9, Fbxw10, Fbxw11, Fbxw16,
Fbxw17, Fbxw2, Fbxw4, Fbxw5, Fbxw7, Fbxw8, Fbxw9, Fcer1a, Fcer1g, Fcf1, Fcgr1, Fcgr2b, Fcgr3, Fcgr4, Fcho1, Fcho2, Fchsd1, Fchsd2, Fcmr, Fcna, Fcrl1, Fcrl2, Fcrl5, Fcrlb, Fdft1,
Fdps, Fdx1, Fdx2, Fdxacb1, Fdxr, Fem1a, Fem1b, Fem1c, Fen1, Fer, Fer1l5, Fer1l6, Fermt1, Fermt3, Ferry3, Fes, Fetub, Fez1, Fez2, Ffar2, Ffar3, Fgd2, Fgd3, Fgd4, Fgd5,
Fgd6, Fgf1, Fgf10, Fgf13, Fgf14, Fgf23, Fgf7, Fgf9, Fgfbp3, Fgfr1, Fgfr1op2, Fgfr2, Fggy, Fgl2, Fgr, Fh1, Fhad1, Fhdc1, Fhip1b, Fhip2a, Fhip2b, Fhit, Fhl2, Fhod1, Fibin,
Fibp, Fig4, Fignl1, Filip1, Fip1l1, Fis1, Fitm2, Fiz1, Fjx1, Fkbp15, Fkbp1a, Fkbp2, Fkbp3, Fkbp4, Fkbp5, Fkbp7, Fkbp8, Fkbp9, Fkbpl, Fktn, Flacc1, Flad1, Flcn, Fli1, Flii,
Flna, Flnb, Flot1, Flot2, Flrt2, Flrt3, Flt1, Flt3, Flt3l, Flt4, Flvcr1, Flvcr2, Flywch1, Flywch2, Fmc1, Fmn1, Fmnl1, Fmnl3, Fmo1, Fmo2, Fmo5, Fmod, Fmr1, Fn1, Fnbp1,
Fnbp1l, Fnbp4, Fndc1, Fndc10, Fndc3a, Fndc3b, Fndc7, Fndc8, Fndc9, Fnip1, Fnip2, Fnta, Fntb, Focad, Folr1, Folr2, Fos, Fosb, Fosl1, Fosl2, Foxa1, Foxb2, Foxd2, Foxf1, Foxf2,
Foxj2, Foxj3, Foxk1, Foxm1, Foxn2, Foxn3, Foxo1, Foxo3, Foxo4, Foxo6, Foxp1, Foxp2, Foxp3, Foxp4, Foxred1, Foxred2, Foxs1, Fpgs, Fpgt, Fpr-rs4, Fpr1, Fra10ac1, Frat1, Frat2, Frem1,
Frem2, Frg1, Frg2f1, Frk, Frmd3, Frmd4a, Frmd4b, Frmd5, Frmd6, Frmd8, Frrs1, Frs2, Frs3, Fry, Fryl, Fscn1, Fscn2, Fstl1, Fstl3, Fstl4, Fstl5, Ftdc1, Fth1, Ftl1, Fto,
Ftsj1, Ftsj3, Fubp1, Fubp3, Fuca1, Fuca2, Fundc1, Fundc2, Fuom, Furin, Fus, Fut4, Fut7, Fut8, Fuz, Fv1, Fxn, Fxr1, Fxr2, Fxyd2, Fxyd4, Fxyd5, Fxyd6, Fyb1, Fyco1,
Fyn, Fyttd1, Fzd2, Fzd3, Fzd7, Fzr1, G2e3, G3bp1, G3bp2, G430095P16Rik, G530012D18Rik, G6pc1, G6pc3, Gaa, Gab3, Gabarap, Gabarapl1, Gabarapl2, Gabbr1, Gabpa, Gabpb1, Gabpb2, Gabrg2, Gabrr1, Gabrr2,
Gad1, Gadd45a, Gadd45b, Gadd45g, Gak, Gal3st4, Gale, Galk2, Galm, Galns, Galnt1, Galnt10, Galnt11, Galnt13, Galnt2, Galnt3, Galnt6, Galnt7, Galnt9, Galntl5, Galp, Galr1, Galr2, Galr3, Galt,
Gamt, Ganab, Ganc, Gap43, Gapdh, Gapt, Gapvd1, Gar1, Garem1, Garin1a, Garin1b, Garin2, Garin3, Garin5a, Garnl3, Garre1, Gars1, Gart, Gas2, Gas2l1, Gas2l3, Gas6, Gas7, Gask1b, Gast,
Gata1, Gata2, Gata3, Gatad1, Gatad2a, Gatad2b, Gatb, Gatc, Gatd1, Gatm, Gba1, Gbf1, Gbp10, Gbp11, Gbp2, Gbp4, Gbp5, Gbp6, Gbp7, Gbp8, Gbp9, Gbx1, Gca, Gcat, Gcc1,
Gcc2, Gcdh, Gcfc2, Gcg, Gch1, Gckr, Gclm, Gcm1, Gcn1, Gcnt1, Gcnt2, Gcnt4, Gcnt7, Gda, Gdap1, Gdap2, Gde1, Gdf11, Gdf9, Gdi1, Gdi2, Gdpd3, Gdpd5, Gem, Gemin2,
Gemin4, Gemin5, Gemin6, Gemin7, Gen1, Get3, Get4, Gfap, Gfi1b, Gfm1, Gfm2, Gfod1, Gfod2, Gfpt1, Gfpt2, Gfra1, Gfral, Gfus, Gga1, Gga3, Ggact, Ggct, Ggcx, Ggh, Ggn,
Ggnbp1, Ggnbp2, Ggps1, Ggt1, Ggt5, Ggt6, Ggt7, Ggta1, Ghdc, Ghitm, Ghrh, Gid4, Gid8, Gigyf2, Gimap4, Gimap5, Gimap6, Gimap7, Gimap8, Gin1, Ginm1, Gins1, Gins3, Gins4, Gipc2,
Git1, Git2, Gja1, Gja10, Gjb4, Gjc1, Gjc2, Gk, Gk5, Gkn1, Gla, Glb1, Glb1l, Glb1l2, Glcci1, Gle1, Glg1, Gli1, Glipr1, Glipr2, Glis1, Glis2, Glis3, Glmn, Glmp,
Glod4, Glp1r, Glra1, Glrp1, Glrx, Glrx2, Glrx3, Glrx5, Gls, Gls2, Glt6d2, Glt8d1, Glt8d2, Gltp, Glud1, Glul, Glyat, Glycam1, Glyr1, Gm10113, Gm10135, Gm10160, Gm10267, Gm10271, Gm10277,
Gm10295, Gm10300, Gm10309, Gm10382, Gm10384, Gm10392, Gm10428, Gm10521, Gm10642, Gm10643, Gm10644, Gm10645, Gm10699, Gm10715, Gm10717, Gm10718, Gm10719, Gm10720, Gm10722, Gm10762, Gm10800, Gm10801, Gm10941, Gm10961, Gm10964,
Gm11037, Gm11042, Gm11084, Gm11110, Gm11146, Gm11168, Gm11172, Gm11175, Gm1123, Gm11437, Gm11627, Gm11939, Gm12185, Gm12258, Gm12353, Gm12728, Gm12886, Gm13090, Gm13271, Gm1330, Gm13889, Gm14137, Gm14401, Gm14412, Gm14443,
Gm14548, Gm15446, Gm15737, Gm16181, Gm16223, Gm16253, Gm16503, Gm16968, Gm17268, Gm17324, Gm17332, Gm17349, Gm17409, Gm17455, Gm17472, Gm17490, Gm17622, Gm19345, Gm20390, Gm20403, Gm20422, Gm20431, Gm20449, Gm20458, Gm20479,
Gm20517, Gm20538, Gm20547, Gm20661, Gm20683, Gm20695, Gm20696, Gm20715, Gm21149, Gm21411, Gm21738, Gm2174, Gm21903, Gm21974, Gm21992, Gm266, Gm26602, Gm2663, Gm26741, Gm26920, Gm26938, Gm26965, Gm28036, Gm28041, Gm28042,
Gm28044, Gm28047, Gm28051, Gm28053, Gm28308, Gm28374, Gm28557, Gm29094, Gm29394, Gm29427, Gm29609, Gm2a, Gm3625, Gm37389, Gm37988, Gm4131, Gm42420, Gm42669, Gm42674, Gm42688, Gm42791, Gm42878, Gm42957, Gm43302, Gm43552,
Gm43738, Gm44503, Gm4707, Gm4792, Gm4861, Gm4871, Gm4884, Gm4922, Gm49342, Gm49486, Gm49948, Gm5111, Gm5113, Gm5148, Gm5150, Gm525, Gm527, Gm5431, Gm5444, Gm5447, Gm5464, Gm5475, Gm5592, Gm5617, Gm6034,
Gm6569, Gm6899, Gm7008, Gm7276, Gm8113, Gm8369, Gm867, Gm9376, Gm973, Gm9776, Gm9881, Gm9903, Gm9918, Gm9922, Gm9936, Gm9949, Gm9958, Gm9961, Gmcl1, Gmds, Gmeb1, Gmeb2, Gmfb, Gmfg, Gmip,
Gmnn, Gmppa, Gmppb, Gmpr2, Gmps, Gna11, Gna13, Gna14, Gna15, Gnai2, Gnai3, Gnao1, Gnaq, Gnas, Gnb1, Gnb1l, Gnb2, Gnb3, Gne, Gng12, Gng2, Gng4, Gng5, Gng7, Gngt2,
Gnl1, Gnl2, Gnl3, Gnmt, Gnpat, Gnpda1, Gnpnat1, Gnptg, Gns, Golga1, Golga2, Golga3, Golga4, Golga5, Golga7, Golga7b, Golgb1, Golim4, Golm2, Golph3, Golph3l, Golt1b, Gon4l, Gon7, Gorab,
Gorasp1, Gorasp2, Gosr1, Gosr2, Got1, Got1l1, Got2, Gpaa1, Gpalpp1, Gpam, Gpank1, Gpat3, Gpatch1, Gpatch11, Gpatch2, Gpatch2l, Gpatch3, Gpatch4, Gpatch8, Gpbp1, Gpbp1l1, Gpc2, Gpcpd1, Gpd1, Gpd2,
Gphn, Gphr, Gpi1, Gpkow, Gpn1, Gpn2, Gpn3, Gpnmb, Gpr107, Gpr108, Gpr119, Gpr132, Gpr137, Gpr137c, Gpr141, Gpr141b, Gpr146, Gpr149, Gpr152, Gpr155, Gpr157, Gpr158, Gpr15lg, Gpr160, Gpr162,
Gpr171, Gpr174, Gpr176, Gpr18, Gpr183, Gpr19, Gpr21, Gpr3, Gpr31, Gpr33, Gpr34, Gpr35, Gpr4, Gpr45, Gpr55, Gpr65, Gpr68, Gpr84, Gpr85, Gpr88, Gprasp1, Gprasp3, Gprc5a, Gprc5c, Gprc5d,
Gprin3, Gps1, Gps2, Gpsm1, Gpsm2, Gpt2, Gpx1, Gpx4, Gpx6, Gramd1a, Gramd1b, Gramd1c, Gramd2a, Gramd2b, Gramd4, Grap, Grap2, Grb10, Grb2, Grcc10, Greb1, Greb1l, Grep1, Grhl2, Grhl3,
Gria1, Gria3, Gria4, Grid2ip, Grin1, Grin2a, Grip1, Gripap1, Grk3, Grk4, Grk5, Grk6, Grm1, Grm2, Grm5, Grm8, Grn, Grpel1, Grpel2, Grxcr1, Gsap, Gsdma2, Gsdmd, Gse1, Gsg1l2,
Gsk3a, Gsk3b, Gskip, Gspt1, Gsr, Gss, Gsta3, Gsta5, Gstcd, Gstm1, Gstm4, Gstm5, Gsto1, Gsto2, Gstp1, Gstp3, Gstt1, Gstt2, Gstz1, Gtf2a1, Gtf2a1l, Gtf2a2, Gtf2b, Gtf2e1, Gtf2e2,
Gtf2f1, Gtf2f2, Gtf2h1, Gtf2h2, Gtf2h3, Gtf2h4, Gtf2i, Gtf2ird1, Gtf2ird2, Gtf3a, Gtf3c1, Gtf3c2, Gtf3c3, Gtf3c4, Gtf3c5, Gtf3c6, Gtpbp1, Gtpbp10, Gtpbp2, Gtpbp3, Gtpbp4, Gtpbp6, Gtpbp8, Gtse1, Gucd1,
Gucy1a1, Gucy1b2, Guf1, Guk1, Gusb, Gvin1, Gxylt1, Gyg1, Gypc, Gys1, Gzf1, Gzma, Gzmb, Gzmm, H13, H1f1, H1f10, H1f3, H1f4, H1f8, H2-Aa, H2-Ab1, H2-D1, H2-DMa, H2-DMb1,
H2-DMb2, H2-Eb1, H2-Eb2, H2-K1, H2-M2, H2-Ob, H2-Q10, H2-Q4, H2-Q6, H2-Q7, H2-T22, H2-T24, H2ac11, H2ac13, H2ac15, H2ac18, H2ac20, H2ac21, H2ac22, H2ac23, H2ac25, H2ac4, H2ac6, H2ac7, H2ac8,
H2aj, H2al3, H2ax, H2az1, H2az2, H2bc12, H2bc14, H2bc18, H2bc21, H2bc3, H2bc4, H2bc7, H2bc9, H3-3a, H3c1, H3c2, H4c1, H60b, H6pd, Habp2, Habp4, Hacd2, Hacd3, Hacd4, Hacl1,
Hacl2, Hadh, Hadha, Hadhb, Hagh, Haghl, Hal, Hamp, Hao1, Hao2, Hap1, Harbi1, Hars1, Hars2, Has2, Has3, Hat1, Haus1, Haus2, Haus3, Haus4, Haus5, Haus6, Haus8, Havcr1,
Havcr2, Hax1, Hbb-y, Hbegf, Hbp1, Hbs1l, Hc, Hcar2, Hccs, Hcfc1, Hcfc1r1, Hcfc2, Hcls1, Hcn3, Hcrtr1, Hcst, Hdac1, Hdac10, Hdac11, Hdac4, Hdac5, Hdac6, Hdac7, Hdac8, Hdac9,
Hdc, Hddc2, Hddc3, Hdgf, Hdgfl1, Hdgfl2, Hdhd2, Hdhd3, Hdlbp, Heatr1, Heatr5a, Heatr5b, Heatr6, Heca, Hectd1, Hectd2, Hectd3, Hecw2, Heg1, Helb, Hells, Helq, Helz, Helz2, Hemgn,
Hemk1, Hemk2, Hepacam2, Herc1, Herc2, Herc3, Herc4, Herc6, Herpud1, Herpud2, Hes1, Hes6, Hexa, Hexb, Hexd, Hexim1, Hexim2, Hey2, Hfe, Hfm1, Hgf, Hgfac, Hgh1, Hgs, Hgsnat,
Hhex, Hhipl1, Hhipl2, Hibadh, Hibch, Hic1, Hic2, Hid1, Hif1a, Hif1an, Hif3a, Higd1a, Higd2a, Hikeshi, Hilpda, Hinfp, Hint1, Hint2, Hint3, Hip1, Hip1r, Hipk1, Hipk2, Hipk3, Hipk4,
Hira, Hirip3, Hist1h2ap, Hivep1, Hivep2, Hivep3, Hjurp, Hk1, Hk2, Hk3, Hkdc1, Hlcs, Hlf, Hltf, Hlx, Hmbox1, Hmbs, Hmces, Hmcn1, Hmcn2, Hmg20a, Hmg20b, Hmga1, Hmgb1, Hmgcl,
Hmgcr, Hmgcs1, Hmgn2, Hmgn3, Hmgxb3, Hmgxb4, Hmmr, Hmox1, Hmox2, Hmx3, Hnf1b, Hnmt, Hnrnpa0, Hnrnpa1, Hnrnpa2b1, Hnrnpa3, Hnrnpab, Hnrnpc, Hnrnpd, Hnrnpdl, Hnrnpf, Hnrnph1, Hnrnph2, Hnrnph3, Hnrnpk,
Hnrnpl, Hnrnpll, Hnrnpm, Hnrnpr, Hnrnpu, Hnrnpul1, Hnrnpul2, Hoatz, Homer1, Hook1, Hook2, Hook3, Hopx, Hormad2, Hoxa1, Hoxa10, Hoxa3, Hoxa9, Hoxb3, Hoxb4, Hoxc10, Hoxc12, Hoxc5, Hoxc8, Hoxd10,
Hoxd12, Hoxd3, Hp, Hp1bp3, Hpcal1, Hpcal4, Hpdl, Hpgds, Hpn, Hps1, Hps3, Hps4, Hps5, Hps6, Hpse, Hpse2, Hr, Hras, Hrh1, Hrh4, Hrnr, Hrob, Hs2st1, Hs3st2, Hs3st3b1,
Hs6st1, Hsbp1, Hscb, Hsd11b1, Hsd11b2, Hsd17b10, Hsd17b11, Hsd17b12, Hsd17b13, Hsd17b14, Hsd17b4, Hsd17b7, Hsd17b8, Hsd3b1, Hsd3b5, Hsd3b7, Hsdl2, Hsf1, Hsf2bp, Hsp90aa1, Hsp90ab1, Hsp90b1, Hspa13, Hspa14, Hspa1a,
Hspa1b, Hspa1l, Hspa4, Hspa5, Hspa8, Hspa9, Hspb2, Hspb6, Hspb7, Hspb9, Hspbap1, Hspbp1, Hspd1, Hspe1, Hsph1, Htatip2, Htr1a, Htr2b, Htr7, Htra1, Htra2, Htra4, Hus1, Hus1b, Huwe1,
Hvcn1, Hyal1, Hyal2, Hyal3, Hyal5, Hycc1, Hycc2, Hyi, Hyls1, Hypk, I0C0044D17Rik, Iars1, Iba57, Ibtk, Ica1, Ica1l, Icam1, Icam2, Icam5, Ice1, Ice2, Icmt, Icos, Id1, Id2,
Id3, Ide, Idh1, Idh2, Idh3a, Idh3b, Idh3g, Idi1, Ido1, Ido2, Idua, Ier2, Ier3, Ier3ip1, Ier5, Ier5l, Iffo1, Iffo2, Ifi202b, Ifi203, Ifi204, Ifi205, Ifi206, Ifi207, Ifi208,
Ifi209, Ifi211, Ifi213, Ifi214, Ifi27, Ifi27l2a, Ifi30, Ifi35, Ifi44, Ifi44l, Ifi47, Ifih1, Ifit1, Ifit1bl1, Ifit1bl2, Ifit2, Ifit3, Ifit3b, Ifitm10, Ifitm2, Ifitm3, Ifitm6, Ifitm7, Ifna1, Ifna12,
Ifna14, Ifna7, Ifnar1, Ifnar2, Ifnb1, Ifng, Ifngr1, Ifngr2, Ifnk, Ifnlr1, Ifrd1, Ifrd2, Ift122, Ift140, Ift172, Ift20, Ift27, Ift38, Ift43, Ift46, Ift52, Ift54, Ift56, Ift57, Ift70a1,
Ift70a2, Ift70b, Ift74, Ift80, Ift81, Ift88, Iftap, Igf1, Igf1r, Igf2bp2, Igf2r, Igfbp4, Igfbp6, Igfn1, Ighg1, Ighg2b, Ighj1, Ighmbp2, Ighv1-11, Ighv1-12, Ighv1-22, Ighv1-23, Ighv1-55, Ighv1-58, Ighv1-67,
Ighv1-80, Ighv1-85, Ighv11-1, Ighv14-3, Ighv2-6-8, Ighv3-8, Ighv4-1, Ighv5-15, Ighv6-4, Ighv6-6, Ighv7-2, Ighv7-3, Ighv7-4, Ighv8-12, Ighv8-4, Igkc, Igkj2, Igkj3, Igkj4, Igkj5, Igkv1-132, Igkv1-35, Igkv10-96, Igkv12-38, Igkv15-103,
Igkv16-104, Igkv19-93, Igkv3-7, Igkv4-50, Igkv4-61, Igkv5-39, Igkv8-34, Iglc4, Iglj4, Igll1, Igsf23, Igsf3, Igsf5, Igsf6, Igsf8, Igsf9, Igsf9b, Igtp, Iigp1, Iigp1c, Ikbip, Ikbkb, Ikbke, Ikbkg, Ikzf2,
Ikzf3, Ikzf4, Ikzf5, Il10, Il10ra, Il10rb, Il11ra1, Il12a, Il12b, Il12rb1, Il12rb2, Il13ra2, Il15, Il15ra, Il16, Il17a, Il17d, Il17f, Il17ra, Il18rap, Il19, Il1a, Il1b, Il1f9, Il1r1,
Il1r2, Il1rap, Il1rl1, Il1rl2, Il1rn, Il2, Il20rb, Il21, Il21r, Il22, Il22b, Il23a, Il23r, Il24, Il27, Il27ra, Il2ra, Il2rb, Il2rg, Il3, Il31, Il31ra, Il33, Il36a, Il3ra,
Il4, Il4i1, Il4ra, Il5ra, Il6, Il6ra, Il6st, Il7, Il7r, Il9, Il9r, Ildr2, Ilf2, Ilf3, Ilk, Ilkap, Ilrun, Immp1l, Imp3, Imp4, Impa2, Impact, Impdh1, Impdh2, Inafm2,
Inava, Incenp, Inf2, Ing2, Ing3, Ing4, Ing5, Inha, Inhba, Inhca, Inip, Inka1, Inka2, Ino80, Ino80b, Ino80c, Ino80d, Ino80e, Inpp1, Inpp4a, Inpp4b, Inpp5a, Inpp5b, Inpp5d, Inpp5e,
Inpp5f, Inpp5j, Inpp5k, Inppl1, Ins2, Insig2, Insr, Ints1, Ints10, Ints12, Ints13, Ints14, Ints2, Ints3, Ints4, Ints5, Ints6, Ints6l, Ints7, Ints8, Ints9, Intu, Ip6k1, Ipcef1, Ipo11,
Ipo13, Ipo4, Ipo5, Ipo7, Ipo8, Ipo9, Ipp, Ippk, Iqank1, Iqcb1, Iqcc, Iqcf1, Iqcg, Iqch, Iqgap1, Iqgap2, Iqgap3, Iqsec1, Iqsec2, Irag1, Irag2, Irak1, Irak1bp1, Irak2, Irak3,
Irak4, Irf1, Irf2, Irf2bp1, Irf2bp2, Irf2bpl, Irf3, Irf4, Irf5, Irf6, Irf7, Irf8, Irf9, Irgm1, Irgm2, Irgq, Irs2, Irx3, Irx5, Isca1, Isca2, Iscu, Isg15, Isg20, Isg20l2,
Isl2, Islr2, Ism1, Ism2, Isoc2a, Isoc2b, Ist1, Isy1, Itch, Itfg1, Itfg2, Itga1, Itga10, Itga2b, Itga3, Itga4, Itga5, Itga6, Itga8, Itga9, Itgae, Itgal, Itgam, Itgav, Itgax,
Itgb1, Itgb1bp1, Itgb1bp2, Itgb2, Itgb3bp, Itgb4, Itgb5, Itgb6, Itgb7, Itgb8, Itih2, Itih5, Itk, Itm2a, Itm2b, Itpa, Itpk1, Itpkb, Itpkc, Itpr1, Itpr2, Itpr3, Itprid2, Itprip, Itpripl1,
Itpripl2, Itsn1, Itsn2, Ivd, Ivl, Ivns1abp, Iws1, Iyd, Izumo1r, Izumo4, Jade1, Jade2, Jade3, Jag1, Jagn1, Jak1, Jak2, Jak3, Jakmip1, Jaml, Jarid2, Jazf1, Jdp2, Jhy, Jkamp,
Jkampl, Jmjd1c, Jmjd4, Jmjd6, Jmjd7, Jmjd8, Jmy, Josd1, Josd2, Jpt1, Jpt2, Jrk, Jsrp1, Jtb, Jun, Junb, Jund, Jup, Kalrn, Kank3, Kansl1, Kansl1l, Kansl2, Kansl3, Kars1,
Kash5, Kat14, Kat2a, Kat2b, Kat5, Kat6a, Kat6b, Kat7, Kat8, Katna1, Katnal1, Katnal2, Katnb1, Katnbl1, Katnip, Kazald1, Kazn, Kbtbd11, Kbtbd2, Kbtbd3, Kbtbd4, Kbtbd6, Kbtbd7, Kcna3, Kcna4,
Kcna7, Kcnab1, Kcnab2, Kcnab3, Kcnd3, Kcne3, Kcnh2, Kcnh3, Kcnh4, Kcnip2, Kcnip3, Kcnip4, Kcnj12, Kcnj13, Kcnj16, Kcnj2, Kcnj4, Kcnk10, Kcnk13, Kcnk2, Kcnk7, Kcnma1, Kcnmb4, Kcnn3, Kcnn4,
Kcnq1, Kcnq3, Kcnrg, Kcp, Kctd10, Kctd12, Kctd13, Kctd14, Kctd17, Kctd18, Kctd19, Kctd2, Kctd20, Kctd4, Kctd5, Kctd7, Kctd9, Kdelr2, Kdelr3, Kdf1, Kdg4, Kdm1a, Kdm1b, Kdm2b, Kdm3a,
Kdm3b, Kdm4a, Kdm4b, Kdm4c, Kdm4d, Kdm5a, Kdm5b, Kdm5c, Kdm5d, Kdm6b, Kdm7a, Kdm8, Kdr, Kdsr, Keap1, Khdc1a, Khdc1c, Khdc4, Khdrbs1, Khk, Khnyn, Khsrp, Kiaa0100, Kiaa0895, Kidins220,
Kif11, Kif13a, Kif14, Kif15, Kif16b, Kif18a, Kif18b, Kif19a, Kif1a, Kif1b, Kif20a, Kif20b, Kif21b, Kif22, Kif23, Kif24, Kif26b, Kif2a, Kif2c, Kif3b, Kif4, Kif5a, Kif5b, Kif5c, Kif7,
Kif9, Kifap3, Kifbp, Kifc1, Kifc2, Kifc3, Kifc5b, Kin, Kit, Kitl, Kiz, Klb, Klc1, Klc2, Klc3, Klf10, Klf11, Klf13, Klf16, Klf17, Klf2, Klf3, Klf4, Klf7, Klf9,
Klhdc10, Klhdc2, Klhdc3, Klhdc4, Klhdc8a, Klhdc8b, Klhl1, Klhl11, Klhl12, Klhl15, Klhl17, Klhl18, Klhl2, Klhl20, Klhl21, Klhl22, Klhl23, Klhl24, Klhl25, Klhl28, Klhl3, Klhl32, Klhl33, Klhl35, Klhl36,
Klhl4, Klhl40, Klhl41, Klhl42, Klhl5, Klhl6, Klhl7, Klhl9, Klk1b11, Klk1b16, Klk1b5, Klk5, Klk9, Klra17, Klra2, Klrb1, Klrb1b, Klrb1c, Klrc1, Klrc2, Klrc3, Klrd1, Klre1, Klrg1, Klrg2,
Klrk1, Kmo, Kmt2a, Kmt2b, Kmt2d, Kmt2e, Kmt5a, Kmt5b, Kmt5c, Kncn, Knl1, Knop1, Kntc1, Kpna1, Kpna2, Kpna3, Kpna4, Kpna6, Kpna7, Kpnb1, Kptn, Kras, Kremen1, Kremen2, Kri1,
Krit1, Krr1, Krt1, Krt13, Krt20, Krt222, Krt25, Krt27, Krt28, Krt33a, Krt6b, Krt8, Krt80, Krt81, Krt83, Krt86, Krtap1-5, Krtap12-21, Krtap13-21, Krtap15-1, Krtap16-3, Krtap2-22, Krtap20-2, Krtap20-21, Krtap20-24,
Krtap3-2, Krtap31-1, Krtap4-16, Krtap4-25, Krtap5-4, Krtap6-6, Krtap9-5, Krtcap2, Ksr1, Ksr2, Kti12, Ktn1, Kxd1, Ky, Kyat1, Kyat3, Kynu, L1cam, L2hgdh, L3hypdh, L3mbtl1, L3mbtl2, L3mbtl3, Lacc1, Lactb2,
Lad1, Lag3, Lair1, Lalba, Lamb3, Lamc1, Lamc2, Lamp1, Lamp2, Lamp5, Lamtor1, Lamtor2, Lamtor3, Lamtor4, Lamtor5, Lancl1, Lap3, Laptm4a, Laptm4b, Laptm5, Large1, Large2, Larp1, Larp1b, Larp4,
Larp4b, Larp7, Lars1, Lars2, Las1l, Lasp1, Lat, Lat2, Lats1, Lats2, Lax1, Layn, Lbh, Lbhd1, Lbhd2, Lbp, Lbr, Lbx1, Lca5, Lcat, Lce1e, Lce1f, Lce1j, Lce3a, Lce3b,
Lce3d, Lck, Lclat1, Lcmt1, Lcmt2, Lcn10, Lcn2, Lcn6, Lcorl, Lcp1, Lcp2, Lct, Lctl, Ldaf1, Ldah, Ldb1, Ldc1, Ldha, Ldhb, Ldhc, Ldhd, Ldlr, Ldlrad2, Ldlrap1, Lef1,
Lekr1, Lemd2, Lemd3, Leng1, Leng8, Leo1, Leprot, Leprotl1, Letm1, Letm2, Letmd1, Lfng, Lgals1, Lgals2, Lgals3, Lgals3bp, Lgals7, Lgals8, Lgals9, Lgalsl, Lgi4, Lgr4, Lgr5, Lhfpl2, Lhfpl4,
Lhfpl6, Lhfpl7, Lhpp, Lhx1, Lhx2, Lhx4, Lhx5, Lhx6, Lhx9, Lias, Lif, Lifr, Lig1, Lig4, Lilra6, Lilrb4a, Lilrb4b, Lim2, Lima1, Limch1, Limd2, Lime1, Limk1, Limk2, Lims1,
Lin37, Lin52, Lin54, Lin7b, Lin7c, Lin9, Lingo3, Lipa, Lipc, Lipg, Liph, Lipn, Lipt1, Litaf, Litafd, Lix1, Lix1l, Lkaaear1, Llgl1, Llgl2, Llph, Lman1, Lman2, Lmbr1, Lmbr1l,
Lmbrd1, Lmbrd2, Lmf1, Lmf2, Lmln, Lmna, Lmnb1, Lmnb2, Lmntd1, Lmo1, Lmo2, Lmo3, Lmo4, Lmo7, Lmod3, Lmtk2, Lmtk3, Lnpep, Lnpk, Lnx2, Lonp1, Lonp2, Lonrf1, Lonrf3, Lox,
Loxl3, Loxl4, Lpar2, Lpar5, Lpar6, Lpcat1, Lpcat2, Lpcat3, Lpgat1, Lpin1, Lpin2, Lpl, Lpo, Lpp, Lpxn, Lratd2, Lrba, Lrch1, Lrch2, Lrch3, Lrch4, Lrcol1, Lrfn3, Lrfn4, Lrfn5,
Lrguk, Lrif1, Lrig1, Lrig2, Lrmda, Lrp1, Lrp10, Lrp11, Lrp12, Lrp1b, Lrp2bp, Lrp4, Lrp6, Lrp8, Lrpap1, Lrpprc, Lrrc1, Lrrc10b, Lrrc14, Lrrc19, Lrrc2, Lrrc23, Lrrc24, Lrrc25, Lrrc27,
Lrrc28, Lrrc32, Lrrc36, Lrrc39, Lrrc40, Lrrc41, Lrrc42, Lrrc43, Lrrc46, Lrrc49, Lrrc51, Lrrc56, Lrrc57, Lrrc59, Lrrc61, Lrrc63, Lrrc66, Lrrc69, Lrrc7, Lrrc71, Lrrc72, Lrrc73, Lrrc74b, Lrrc75a, Lrrc8a,
Lrrc8b, Lrrc8c, Lrrc8d, Lrrcc1, Lrrd1, Lrrfip1, Lrrfip2, Lrriq3, Lrrk1, Lrrk2, Lrrn4cl, Lrrtm2, Lrrtm4, Lrsam1, Lrtm1, Lrtm2, Lrwd1, Lsamp, Lsg1, Lsm1, Lsm10, Lsm11, Lsm12, Lsm14a, Lsm14b,
Lsm3, Lsm4, Lsm5, Lsm8, Lsmem1, Lsp1, Lsr, Lst1, Lta, Lta4h, Ltb4r1, Ltbp1, Ltbp2, Ltbp4, Ltbr, Ltc4s, Ltf, Ltn1, LTO1, Ltv1, Luc7l, Luc7l2, Lum, Lurap1l, Luzp1,
Ly6e, Ly6g2, Ly6g6c, Ly6g6d, Ly6i, Ly75, Ly9, Ly96, Lyar, Lyg2, Lyl1, Lyn, Lypd4, Lypla1, Lypla2, Lyrm1, Lyrm2, Lyrm4, Lyrm7, Lyrm9, Lyset, Lysmd1, Lysmd3, Lyst, Lyve1,
Lyz1, Lyz2, Lyzl1, Lztfl1, Lztr1, M1ap, M6pr, Mab21l3, Macc1, Macf1, Macir, Maco1, Macrod2, Macroh2a1, Mad1l1, Mad2l1, Mad2l1bp, Mad2l2, Madd, Maea, Maf, Mafb, Maff, Mafg, Mafk,
Mageb18, Mageb3, Maged1, Magi2, Magoh, Magohb, Magt1, Maip1, Mak, Mak16, Malrd1, Malsu1, Malt1, Maml1, Maml2, Maml3, Mamld1, Mamstr, Man1a, Man1b1, Man1c1, Man2a1, Man2a2, Man2b1, Man2b2,
Man2c1, Manba, Manbal, Manea, Manf, Mansc4, Map1a, Map1b, Map1lc3a, Map1lc3b, Map2, Map2k1, Map2k2, Map2k3, Map2k4, Map2k5, Map2k6, Map2k7, Map3k1, Map3k10, Map3k11, Map3k12, Map3k14, Map3k2, Map3k20,
Map3k3, Map3k4, Map3k5, Map3k6, Map3k7, Map3k7cl, Map3k8, Map3k9, Map4, Map4k1, Map4k2, Map4k3, Map4k4, Map4k5, Map6, Map6d1, Map7, Map7d1, Map9, Mapda, Mapk1, Mapk10, Mapk11, Mapk14, Mapk1ip1,
Mapk1ip1l, Mapk3, Mapk4, Mapk6, Mapk7, Mapk8, Mapk8ip2, Mapk8ip3, Mapk9, Mapkap1, Mapkapk2, Mapkapk3, Mapkapk5, Mapkbp1, Mapre1, Mapre2, Mapt, Marchf1, Marchf10, Marchf5, Marchf6, Marchf7, Marchf8, Marchf9, Marcks,
Marcksl1, Marf1, Mark2, Mars1, Marveld1, Marveld3, Mas1, Maskbp3, Masp2, Mast1, Mast2, Mast3, Mast4, Mastl, Mat2a, Mat2b, Matcap1, Matk, Matr3, Mau2, Mavs, Max, Mbd2, Mbd3, Mbd3l2,
Mbd4, Mbd5, Mbd6, Mbl2, Mblac1, Mbnl1, Mbnl2, Mbnl3, Mboat7, Mbp, Mbtd1, Mbtps1, Mbtps2, Mc5r, Mcat, Mccc1, Mcee, Mcemp1, Mcf2l, Mcfd2, Mcidas, Mcl1, Mcm10, Mcm2, Mcm3,
Mcm3ap, Mcm4, Mcm6, Mcm7, Mcm8, Mcmbp, Mcmdc2, Mcoln1, Mcoln2, Mcoln3, Mcph1, Mcpt1, Mcrip1, Mcrip2, Mcrs1, Mctp1, Mcts1, Mcu, Mcub, Mcur1, Mdc1, Mdfi, Mdfic, Mdga1, Mdga2,
Mdh1, Mdh1b, Mdh2, Mdk, Mdm2, Mdm4, Mdn1, Mdp1, Me1, Me2, Mea1, Meaf6, Mecom, Mecp2, Mecr, Med1, Med11, Med12, Med12l, Med13, Med13l, Med14, Med15, Med16, Med17,
Med18, Med19, Med20, Med21, Med22, Med24, Med26, Med27, Med28, Med29, Med30, Med31, Med4, Med6, Med7, Med8, Med9, Medag, Mef2a, Mef2c, Mef2d, Mefv, Megf11, Megf8, Megf9,
Meig1, Meiosin, Meis1, Meis2, Meis3, Melk, Men1, Meox1, Meox2, Mepce, Mertk, Mesd, Met, Metap1, Metap2, Metrnl, Mettl1, Mettl13, Mettl14, Mettl15, Mettl16, Mettl17, Mettl18, Mettl2, Mettl21a,
Mettl21e, Mettl23, Mettl25, Mettl25b, Mettl26, Mettl27, Mettl3, Mettl4, Mettl5, Mettl6, Mettl8, Mettl9, Mex3a, Mex3b, Mex3c, Mex3d, Mfap1a, Mfap1b, Mfap3, Mfap3l, Mfap5, Mff, Mfge8, Mfhas1, Mfn1,
Mfn2, Mfsd1, Mfsd11, Mfsd12, Mfsd2a, Mfsd2b, Mfsd6, Mga, Mgam, Mgat1, Mgat2, Mgat4a, Mgat4b, Mgat4e, Mgat5, Mgl2, Mgll, Mgme1, Mgmt, Mgst1, Mgst2, Mgst3, Mia2, Mia3, Mib1,
Mib2, Mical1, Mical2, Micall1, Micall2, Micos10, Micos13, Micu1, Micu2, Micu3, Mid1, Mid1ip1, Mid2, Mideas, Midn, Mief1, Mief2, Mien1, Mier1, Mif, Mif4gd, Miga2, Miip, Mill2, Milr1,
Mims1, Mindy1, Mindy2, Mindy3, Mink1, Minpp1, Mios, Mipol1, Mis12, Mis18a, Mis18bp1, Misfa, Misp3, Mitd1, Mitf, Mix23, Mkks, Mkln1, Mknk1, Mknk2, Mkrn1, Mkrn2, Mkrn3, Mks1, Mlec,
Mlf2, Mlh1, Mlh3, Mlip, Mlkl, Mllt1, Mllt10, Mllt11, Mllt6, Mlph, Mlst8, Mlx, Mlxip, Mlycd, Mmab, Mmachc, Mmadhc, Mmd, Mmel1, Mmgt1, Mmgt2, Mmp10, Mmp11, Mmp12, Mmp13
